microRNA set: GADD45A
Species: Homo sapiens
Database: miEAA, miRTarBase mature

microRNAs (15):
hsa-miR-331-5p, hsa-miR-374a-5p, hsa-miR-615-3p, hsa-miR-504-5p, hsa-miR-26b-5p, hsa-miR-370-3p, hsa-miR-135b-3p, hsa-miR-5681b, hsa-miR-4282, hsa-miR-148b-3p, hsa-miR-3613-3p, hsa-miR-4678, hsa-miR-5701, hsa-miR-607, hsa-miR-34a-5p
